Relations of Saccharomyces cerevisiae EMC4 in curated interaction databases, through Pathway Commons

EMC4 interacts with EMC2 (IntAct) [PMID 25313861]; EMC3 (IntAct) [PMID 25313861]; EMC6 (IntAct) [PMID 25313861]; NAB2 (BioGRID) [PMID 19840948]; SLF1 (BioGRID) [PMID 22271760].
EMC4 is in a complex with EMC1 (IntAct) [PMID 14681455, 19325107, 25313861]; EMC2 (IntAct) [PMID 14681455, 19325107, 25313861]; EMC3 (IntAct) [PMID 14681455, 19325107, 25313861]; EMC6 (IntAct) [PMID 14681455, 19325107, 25313861].